GO term: multi-pass transmembrane protein insertion into ER membrane
Species: Dictyostelium discoideum
Database: Gene Ontology annotations
Description: A process of protein insertion of multi-pass membrane proteins into the endoplasmic reticulum (ER) membrane. Insertion of multi-pass membrane proteins is mediated by the multi-pass translocon complex and takes place following membrane insertion of the first few transmembrane segments of proteins by the SEC61 complex to promote insertion of subsequent transmembrane regions.
Identifier: GO:0160063
Parent terms: is a protein insertion into ER membrane
Aspect: biological process
Evidence codes: IBA biological aspect of ancestor

Genes annotated directly (1):
- DDB_G0280235 (DUF1682 family protein): involved in, IBA
